# IARS

Organism: Homo sapiens
Source: Harmonizome dataset Pathway Commons Protein-Protein Interactions
Set type: interacting protein
Association: protein-protein associations from low-throughput or high-throughput protein-protein interaction data
Measurement: association by data aggregation

isoleucyl-tRNA synthetase. Aminoacyl-tRNA synthetases catalyze the aminoacylation of tRNA by their cognate amino acid. Because of their central role in linking amino acids with nucleotide triplets contained in tRNAS, aminoacyl-tRNA synthetases are thought to be among the first proteins that appeared in evolution. Isoleucine-tRNA synthetase belongs to the class-I aminoacyl-tRNA synthetase family and has been identified as a target of autoantibodies in the autoimmune disease polymyositis/dermatomyositis. Alternatively spliced transcript variants have been found. [provided by RefSeq, Nov 2012] (NCBI Entrez Gene Database, 3376)

Genes (1838):
A1CF, AAK1, AARS1, ABCD1, ABCD3, ABCE1, ABCF1, ABHD12, ABT1, ACACA, ACAT1, ACLY, ACO2, ACOT8, ACOT9, ACOX1, ACP1, ACSM3, ACTA2, ACTB, ACTBL2, ACTC1, ACTG1, ACTG2, ACTL6A,
ACTN1, ACTN2, ACTN3, ACTN4, ACTR2, ACTR3, ADAMTSL4, ADD3, ADK, ADRM1, AFDN, AFG3L2, AGBL1, AGK, AGPAT5, AGRN, AHCY, AHNAK, AHSA1, AIFM1, AIMP1, AIMP2, AK2, AKAP1, AKAP8,
AKAP8L, AKR7A2, AKTIP, ALAD, ALB, ALDH18A1, ALDH1B1, ALDH1L2, ALDH2, ALDH3A2, ALDOA, ALG1, ALKBH5, ALYREF, AMPD1, ANAPC1, ANKHD1, ANKRD17, ANP32A, ANP32B, ANXA1, ANXA2, AP1B1, AP1G1, AP2A1,
AP2B1, AP2M1, AP2S1, AP3B1, APEH, APEX1, API5, APOB, APOE, APP, APRT, AQR, AR, ARCN1, ARF5, ARFGEF2, ARG1, ARHGAP4, ARHGEF2, ARHGEF7, ARL2, ARL8A, ARPC3, ARRB1, ASAH1,
ASCC3, ASF1A, ASNS, ASPH, ATAD1, ATAD3A, ATAD3C, ATG3, ATG4B, ATG7, ATIC, ATL3, ATP1A1, ATP1A2, ATP1A3, ATP1A4, ATP1B3, ATP2A1, ATP2A2, ATP2A3, ATP2B1, ATP2B2, ATP2B3, ATP2B4, ATP4A,
ATP5F1A, ATP5F1B, ATP5F1C, ATP5F1D, ATP5ME, ATP5MF, ATP5MG, ATP5MK, ATP5PB, ATP5PD, ATP5PF, ATP5PO, ATP6V1A, ATP6V1B2, ATP6V1H, ATXN10, ATXN2L, AUH, AUP1, AURKA, AURKB, AZI2, BABAM2, BAG2, BAG4,
BAG6, BAX, BCAP31, BCAR3, BCAS2, BCKDHA, BCLAF1, BLVRB, BMP2K, BMS1, BOLA2, BRIX1, BSG, BUB3, BUD23, BUD31, BYSL, BZW1, BZW2, C18orf32, C19orf53, C1QBP, C3, C8orf33, CACYBP,
CAD, CALCOCO2, CALD1, CALM1, CALR, CAMK1D, CAMK2D, CAMK2G, CAMKK2, CAND1, CANX, CAP1, CAPN1, CAPN2, CAPNS1, CAPRIN1, CAPZA1, CAPZB, CARD9, CARM1, CARS1, CAT, CAVIN1, CAVIN3, CBL,
CBR3, CBS, CBX3, CCAR1, CCDC124, CCDC47, CCDC85C, CCDC86, CCDC88C, CCNT1, CCT2, CCT3, CCT4, CCT5, CCT6A, CCT7, CCT8, CD2AP, CDC37, CDC42, CDC42EP1, CDC5L, CDIPT, CDK1, CDK2,
CDK2AP1, CDK3, CDKN2AIP, CELF1, CELF2, CEPT1, CFAP410, CFL1, CHCHD1, CHCHD3, CHCHD6, CHD3, CHD4, CHI3L1, CHLSN, CHMP2A, CHMP4B, CHP1, CIRBP, CKAP4, CKAP5, CKB, CLGN, CLIC1, CLN6,
CLPB, CLPP, CLPX, CLTA, CLTC, CLTCL1, CMYA5, CNBP, CNN3, CNOT1, CNOT10, CNOT11, CNOT3, CNP, COA6, COASY, COL17A1, COL8A1, COLGALT1, COPA, COPB1, COPB2, COPE, COPG1, COPG2,
COPS5, CORO1C, CORO7, COX17, COX4I1, COX5A, COX6C, COXFA4, CPAP, CPSF1, CPSF2, CPSF3, CPSF6, CPSF7, CPT1A, CPT2, CRKL, CRYBG1, CSDE1, CSE1L, CSNK1A1, CSNK2A1, CSNK2B, CSTA, CSTB,
CSTF1, CSTF2, CSTF3, CTCF, CTNND1, CTPS1, CTPS2, CTSA, CTSD, CTSH, CUL3, CUL4A, CUL4B, CUL9, CWF19L1, CYB5B, CYB5R3, CYCS, CYFIP1, CYFIP2, CYRIA, CYRIB, DAD1, DAP3, DARS1,
DARS2, DAZAP1, DBN1, DBR1, DCD, DCTN2, DDB1, DDOST, DDR1, DDRGK1, DDX1, DDX17, DDX18, DDX20, DDX21, DDX23, DDX24, DDX27, DDX28, DDX39B, DDX3X, DDX3Y, DDX41, DDX42, DDX46,
DDX47, DDX5, DDX50, DDX54, DDX55, DDX56, DDX6, DECR1, DECR2, DGAT2L7P, DHCR24, DHCR7, DHRS2, DHRS7, DHRS7B, DHX15, DHX16, DHX30, DHX38, DHX57, DHX8, DHX9, DIAPH1, DIS3, DKC1,
DLAT, DLST, DNAAF4, DNAH1, DNAJA1, DNAJA2, DNAJA4, DNAJB1, DNAJB11, DNAJB5, DNAJB6, DNAJC10, DNAJC11, DNAJC13, DNAJC7, DNAJC9, DNM1, DNM1L, DNM2, DNM3, DNMT1, DOCK8, DOK1, DPM1, DPY30,
DPYSL2, DRG1, DSC1, DSG1, DSP, DST, DTYMK, DUS3L, DUT, DYNC1H1, DYNC1I2, DYNC1LI1, DYNC1LI2, DYNLL1, EBNA1BP2, ECPAS, EDC4, EEA1, EEF1A1, EEF1A2, EEF1B2, EEF1D, EEF1E1, EEF1G, EEF2,
EFTUD2, EGFR, EHHADH, EIF2AK2, EIF2S1, EIF2S2, EIF2S3, EIF3A, EIF3B, EIF3C, EIF3D, EIF3E, EIF3F, EIF3G, EIF3H, EIF3I, EIF3K, EIF3L, EIF3M, EIF4A1, EIF4A2, EIF4A3, EIF4B, EIF4E, EIF4G1,
EIF4G2, EIF4G3, EIF4H, EIF5A, EIF5B, EIF6, ELAVL1, ELMO2, ELOB, ELOC, EMD, EMG1, EML4, ENO1, ENO2, EPB41L1, EPHX1, EPN1, EPPK1, EPRS1, EPS15, EPS15L1, ERGIC3, ERH, ERLIN1,
ERLIN2, ERP44, ESD, ESF1, ESYT1, ESYT2, ETF1, EWSR1, EXOC5, EXOSC1, EXOSC10, EXOSC2, EXOSC4, EXOSC5, EXOSC6, EXOSC9, EZR, FAF2, FAM120A, FAM162A, FAM186B, FAM91A1, FANCD2, FANCI, FAR1,
FARP1, FARSB, FASN, FASTKD2, FAU, FBL, FBXO22, FBXO6, FCF1, FDFT1, FEN1, FER, FERMT3, FGFBP1, FHOD1, FIP1L1, FKBP4, FKBP8, FLCN, FLG, FLG2, FLII, FLNA, FLNB, FLNC,
FLOT1, FMR1, FN1, FNIP1, FOXK1, FOXK2, FSCN1, FTSJ3, FUBP1, FUBP3, FUS, FXR1, FYCO1, G3BP1, G3BP2, GABARAP, GABARAPL2, GAK, GALK1, GANAB, GAPDH, GAR1, GARS1, GART, GATAD2A,
GCDH, GCN1, GEMIN4, GEMIN5, GFAP, GFPT1, GFPT2, GGH, GID8, GIGYF1, GLA, GLO1, GLRX3, GLUD1, GMPPA, GMPS, GNA12, GNA13, GNAI2, GNAI3, GNAL, GNAO1, GNAS, GNAT3, GNB1L,
GNB3, GNL2, GNL3, GOLGA2, GOLGA7, GOLGB1, GP1BB, GPATCH4, GPC4, GPC6, GPI, GPKOW, GPRC5A, GRB2, GRB7, GRK2, GRK3, GRPEL1, GRSF1, GRWD1, GSK3A, GSK3B, GSN, GSTK1, GSTP1,
GTF2B, GTF2E1, GTF2I, GTF3C1, GTF3C2, GTF3C3, GTF3C4, GTF3C5, GTF3C6, GTPBP1, GTPBP10, GUF1, GVINP1, GYS1, H1-0, H1-1, H1-10, H1-2, H1-3, H1-4, H1-5, H2AC4, H2AZ2, H2BC13, H2BC21,
H2BC7, H3-3A, H3-4, H4C6, HACD3, HADHA, HADHB, HARS1, HARS2, HAT1, HAX1, HBA2, HBE1, HBG1, HBG2, HBZ, HDAC1, HDAC5, HDAC6, HDLBP, HEATR1, HEATR3, HEBP1, HERC2, HEXIM1,
HEXIM2, HIGD1A, HIP1, HIP1R, HK2, HKDC1, HLA-B, HM13, HMGA1, HMGB1, HMGB2, HMGB3, HMGCS1, HNF4A, HNRNPA0, HNRNPA1, HNRNPA2B1, HNRNPA3, HNRNPAB, HNRNPC, HNRNPCL1, HNRNPD, HNRNPDL, HNRNPF, HNRNPH1,
HNRNPH2, HNRNPH3, HNRNPK, HNRNPL, HNRNPLL, HNRNPM, HNRNPR, HNRNPU, HNRNPUL1, HNRNPUL2, HP1BP3, HPRT1, HPSE, HRNR, HS2ST1, HSD17B10, HSD17B12, HSD17B4, HSDL2, HSP90AA1, HSP90AA2P, HSP90AA4P, HSP90AB1, HSP90AB2P, HSP90AB4P,
HSP90B1, HSPA1B, HSPA1L, HSPA4, HSPA4L, HSPA5, HSPA6, HSPA7, HSPA8, HSPA9, HSPB1, HSPBP1, HSPD1, HSPE1, HSPH1, HTATSF1, HUWE1, HYOU1, IDH1, IDH2, IDS, IFI16, IFIH1, IGF2BP1, IGF2BP2,
IGF2BP3, IGF2R, IGHG1, IK, IKBIP, IKBKB, IKBKE, IKBKG, ILF2, ILF3, ILKAP, IMMT, IMP3, IMPDH2, INPPL1, IPO5, IPO7, IPO8, IPO9, IQGAP1, IQGAP2, IQSEC1, IRAK1, IRS4, IST1,
ITGA4, ITGA5, ITGB2, ITGB4, ITSN2, JUP, KARS1, KBTBD6, KCNAB2, KCNH2, KCTD12, KDELR2, KEAP1, KHDRBS1, KHSRP, KIDINS220, KIF2C, KIF5A, KIF5B, KIF5C, KLB, KLC1, KLHL12, KPNA2, KPNB1,
KRT1, KRT10, KRT13, KRT14, KRT15, KRT16, KRT17, KRT18, KRT19, KRT2, KRT24, KRT4, KRT5, KRT6A, KRT6B, KRT6C, KRT7, KRT71, KRT73, KRT75, KRT76, KRT77, KRT78, KRT8, KRT80,
KRT9, KRTCAP2, KTN1, KYAT3, LAD1, LAGE3, LAMA5, LAMB2, LAMP1, LANCL1, LARP1, LARP4, LARP4B, LARS1, LCP1, LDHA, LDHB, LETM1, LGALS1, LGALS3BP, LGMN, LGR4, LIG3, LIMA1, LIN7C,
LLGL1, LMAN1, LMAN2, LMNA, LMNB1, LONP1, LPCAT1, LPCAT2, LRPPRC, LRRC47, LRRC59, LRRC8C, LSG1, LSM1, LSM14A, LSM2, LSM3, LSM4, LSM6, LSM7, LUC7L, LUC7L2, LUC7L3, LYAR, LYPLA1,
LYPLA2, LYPLAL1, LYZ, LZTR1, M6PR, MACF1, MACROD1, MACROH2A1, MAD2L1, MAGED1, MAGED2, MAGT1, MAIP1, MAP1A, MAP1B, MAP1LC3B, MAP1S, MAP3K11, MAP3K14, MAP3K3, MAP3K7, MAP4, MAP4K4, MAPK1, MAPK14,
MAPK8, MAPRE1, MARCKS, MARK1, MARK2, MARK3, MARK4, MARS1, MAT2A, MATR3, MBD3, MBNL1, MCC, MCM2, MCM3, MCM4, MCM5, MCM6, MCM7, MDH2, MDM2, MDN1, ME2, MED1, MELK,
MEMO1, MET, METTL1, METTL18, MGME1, MICOS13, MICU1, MICU2, MIF, MLEC, MLF2, MLLT11, MMP2, MMS19, MOGS, MOV10, MPG, MPHOSPH10, MPO, MPP2, MRE11, MRM1, MRPL11, MRPL12, MRPL15,
MRPL16, MRPL18, MRPL19, MRPL40, MRPL41, MRPL43, MRPL48, MRPL9, MRPS11, MRPS12, MRPS14, MRPS15, MRPS16, MRPS17, MRPS18B, MRPS18C, MRPS2, MRPS23, MRPS26, MRPS27, MRPS28, MRPS31, MRPS34, MRPS35, MRPS7,
MRPS9, MRTO4, MSH2, MSH6, MTA1, MTA2, MTDH, MTFMT, MTHFD1, MTHFD1L, MTHFD2, MTREX, MVP, MYBBP1A, MYH9, MYL6, MYO18A, MYO1E, MYO1F, NAA15, NAA38, NACA, NAP1L1, NAPA, NARS1,
NARS2, NAT10, NCAPD3, NCAPG, NCKAP1L, NCOA7, NCSTN, NDUFA13, NDUFA2, NDUFA5, NDUFA8, NDUFAF3, NDUFAF4, NDUFS1, NDUFS3, NDUFS7, NEDD4, NEK9, NELFA, NELFB, NELFCD, NELFE, NFKB1, NFKB2, NFKBIB,
NFKBIE, NIBAN1, NIP7, NIPSNAP1, NIPSNAP2, NKRF, NME1, NME2, NMT1, NOA1, NOB1, NOC2L, NOC3L, NOC4L, NOLC1, NOM1, NOMO1, NOMO3, NONO, NOP14, NOP16, NOP2, NOP53, NOP56, NOP9,
NPM1, NQO1, NQO2, NRDC, NSF, NSMAF, NSRP1, NSUN2, NTPCR, NUAK1, NUCLEOLIN, NUDC, NUDT1, NUDT16L1, NUDT21, NUFIP2, NUMA1, NUP155, NUP188, NUP205, NUP210, NUP214, NUP88, NUP93, NUSAP1,
NXF1, OGDH, OGDHL, OLA1, OPLAH, OSBPL8, OSGEP, OTULINL, P4HA2, P4HB, PABPC1, PABPC3, PABPC4, PABPN1, PAFAH1B3, PAICS, PARN, PARP1, PATL1, PBXIP1, PCBD1, PCBP1, PCBP2, PCCA, PCCB,
PCM1, PCMT1, PCNA, PCYOX1, PDCD10, PDCD6, PDCD6IP, PDHA1, PDHB, PDIA4, PDIA6, PDPK1, PDXK, PECR, PEF1, PEG10, PEG3, PELO, PES1, PFDN2, PFDN5, PFKL, PFKP, PFN1, PGAM5,
PGD, PGRMC1, PGRMC2, PHB1, PHB2, PHF5A, PHGDH, PI4KA, PICALM, PIGK, PIK3R2, PIM1, PIN1, PIP4K2A, PKM, PKN1, PKN2, PKP3, PLAA, PLCD3, PLEC, PLIN3, PLK1, PLOD1, PLRG1,
PLS1, PLS3, PMVK, PNKD, PNN, PNO1, PNP, PNPLA6, POFUT2, POLD1, POLD2, POLD3, POLDIP2, POLDIP3, POLR1A, POLR1C, POLR1G, POLR2A, POLR2B, POLR2C, POLR2E, POLR2H, POLR2I, POLR3A, POLR3C,
POLR3D, POLRMT, POP1, POP4, POP5, PPA1, PPA2, PPIA, PPID, PPIH, PPIL1, PPIL4, PPL, PPP1CA, PPP1CB, PPP1CC, PPP1R10, PPP2CA, PPP2CB, PPP2R1A, PPP2R1B, PPP2R2A, PPP2R2B, PPP2R5C, PPP2R5E,
PPP6C, PPP6R3, PPT1, PRDX1, PRDX2, PRDX3, PRDX4, PRDX6, PRH2, PRKAA1, PRKAA2, PRKAB1, PRKAB2, PRKACA, PRKACB, PRKAG1, PRKAG2, PRKCA, PRKCD, PRKCI, PRKCSH, PRKCZ, PRKDC, PRMT1, PRMT5,
PRP4K, PRPF19, PRPF3, PRPF31, PRPF4, PRPF6, PRPF8, PRR4, PRRC2A, PRRC2C, PSMA1, PSMA2, PSMA4, PSMA6, PSMA7, PSMB1, PSMB2, PSMB4, PSMB6, PSMC1, PSMC2, PSMC3, PSMC4, PSMC5, PSMC6,
PSMD1, PSMD11, PSMD12, PSMD13, PSMD14, PSMD2, PSMD3, PSMD4, PSMD6, PSMD7, PSMD9, PSME3, PSPC1, PTBP1, PTBP3, PTCD1, PTCD3, PTGES3, PTK2B, PTPN11, PTPN23, PTRH2, PUF60, PUM1, PUM3,
PUS1, PUS7, PUS7L, PWP1, PYCR1, PYCR3, QARS, QKI, RAB10, RAB11A, RAB14, RAB1B, RAB21, RAB35, RAB3GAP2, RAB5C, RAB6A, RAB7A, RAC1, RAC2, RACK1, RAD23A, RAD50, RAMAC, RAN,
RANBP1, RANBP2, RANBP6, RANBP9, RANGAP1, RAP1B, RAP2B, RARS1, RARS2, RASAL3, RASSF5, RAVER1, RBBP4, RBBP7, RBM10, RBM12, RBM14, RBM15, RBM17, RBM19, RBM22, RBM26, RBM27, RBM28, RBM3,
RBM39, RBM4, RBM42, RBMX, RBMXL2, RCBTB1, RCC1, RCC2, RCN1, RCN2, RECQL, RFC1, RFC2, RFC3, RFC4, RFC5, RFT1, RHBDD2, RNASEH1, RNH1, RNMT, RNPEP, RO60, RPA1, RPF2,
RPL10, RPL10A, RPL10L, RPL11, RPL12, RPL13, RPL13A, RPL14, RPL15, RPL17, RPL18, RPL18A, RPL19, RPL21, RPL22, RPL23, RPL23A, RPL24, RPL26, RPL26L1, RPL27, RPL27A, RPL28, RPL29, RPL3,
RPL30, RPL31, RPL32, RPL35, RPL35A, RPL36, RPL36A, RPL37, RPL37A, RPL38, RPL4, RPL5, RPL6, RPL7, RPL7A, RPL7L1, RPL8, RPLP0, RPLP1, RPLP2, RPN1, RPN2, RPP30, RPP38, RPS10,
RPS11, RPS12, RPS13, RPS14, RPS15, RPS15A, RPS16, RPS17, RPS18, RPS19, RPS19BP1, RPS2, RPS20, RPS21, RPS23, RPS24, RPS25, RPS26, RPS27, RPS27L, RPS28, RPS29, RPS3, RPS3A, RPS4X,
RPS4Y1, RPS4Y2, RPS5, RPS6, RPS6KA1, RPS6KA2, RPS6KA3, RPS6KA4, RPS6KA6, RPS7, RPS8, RPS9, RPSA, RPTN, RRBP1, RRM1, RRP1, RRP12, RRS1, RSL1D1, RTCA, RTCB, RTRAF, RUVBL1, RUVBL2,
RXRB, S100A10, S100A11, S100A7, S100A8, S100A9, SACK1H, SACM1L, SAFB, SAFB2, SAMHD1, SAR1B, SARS1, SART1, SART3, SCAF11, SCAF4, SCAMP3, SCAP, SCCPDH, SCFD2, SCO2, SCRIB, SCYL1, SDAD1,
SDCBP, SDCCAG8, SDF2L1, SDF4, SDHA, SDHB, SEC13, SEC16A, SEC22B, SEC23A, SEC23B, SEC24A, SEC24B, SEC24C, SEC31A, SEC61A1, SEC61B, SEC63, SEPSECS, SEPTIN2, SEPTIN7, SEPTIN9, SERBP1, SERPINB12, SERPINB8,
SERPINH1, SET, SF1, SF3A1, SF3A2, SF3A3, SF3B1, SF3B2, SF3B3, SF3B4, SF3B5, SFPQ, SFXN1, SFXN3, SGK1, SGPL1, SH3BP1, SHC1, SHMT1, SHMT2, SIK2, SIK3, SKP1, SLC16A1, SLC1A3,
SLC1A5, SLC25A1, SLC25A10, SLC25A11, SLC25A12, SLC25A13, SLC25A18, SLC25A19, SLC25A21, SLC25A22, SLC25A24, SLC25A3, SLC25A33, SLC25A4, SLC25A5, SLC25A6, SLC27A2, SLC2A1, SLC37A4, SLC39A7, SLC3A2, SLC7A5, SLIRP, SLK, SLTM,
SMARCA4, SMARCA5, SMARCAL1, SMARCB1, SMARCC1, SMC2, SMC3, SMC4, SMCHD1, SMU1, SMURF2, SNCA, SND1, SNRNP200, SNRNP40, SNRNP70, SNRPA, SNRPA1, SNRPB, SNRPB2, SNRPC, SNRPD1, SNRPD2, SNRPD3, SNRPE,
SNRPF, SNRPG, SNU13, SNX3, SOX15, SPATS2L, SPR, SPTAN1, SPTBN1, SPTLC1, SQOR, SQSTM1, SREK1, SRI, SRM, SRP14, SRP9, SRPK1, SRPRA, SRPRB, SRRM2, SRRT, SRSF1, SRSF10, SRSF11,
SRSF2, SRSF3, SRSF4, SRSF5, SRSF6, SRSF7, SRSF9, SSB, SSBP1, SSR1, SSR3, SSR4, SSRP1, ST13, STAT1, STAT2, STAT3, STAT5B, STAU1, STBD1, STIP1, STK10, STK3, STK33, STK4,
STMN1, STOM, STOML2, STON2, STRAP, STT3A, STUB1, STXBP2, SUB1, SUMO2, SUMO3, SUN2, SUPT4H1, SUPT5H, SUPV3L1, SURF4, SV2A, SYK, SYMPK, SYNCRIP, SYNE1, SYNGR1, SYNJ2BP, TAF15, TAGLN2,
TANK, TARDBP, TARS1, TARS2, TBC1D15, TBK1, TBKBP1, TCERG1, TCP1, TECR, TEFM, TEX10, TFAM, TFB2M, TFG, TFPI, TFRC, TGM3, THBS1, THOC2, THOC6, THRAP3, THUMPD1, TIA1, TIAL1,
TIMM10, TIMM13, TIMM23, TIMM50, TIMMDC1, TJP1, TJP2, TLN1, TM9SF2, TMED10, TMED2, TMED9, TMEM109, TMEM160, TMEM205, TMEM214, TMEM33, TMPO, TMX1, TNIK, TNK1, TNK2, TNPO1, TNPO2, TNPO3,
TNRC6B, TNS2, TOE1, TOMM22, TOMM34, TOMM70, TOP1, TOP2A, TOX4, TP53, TP53BP1, TPI1, TPP1, TPR, TRA2A, TRA2B, TRAF6, TRAFD1, TRAP1, TRIM21, TRIM25, TRIM28, TRIM29, TRIP13, TRMT1,
TRMT112, TRMT2A, TRMT6, TRMT61A, TRMT61B, TSC22D1, TSLIG2, TSLIG3A, TSLIG3B, TSN, TSR1, TSR2, TTC1, TTC9C, TTLL12, TTN, TUBA1A, TUBA1B, TUBA1C, TUBA4A, TUBAL3, TUBB, TUBB1, TUBB2A, TUBB2B,
TUBB3, TUBB4A, TUBB4B, TUBB6, TUBB8, TUFM, TXLNA, TXN, TYMS, U2AF1, U2AF2, U2SURP, UBA1, UBA52, UBA7, UBAP2L, UBC, UBD, UBE2C, UBE2M, UBE2NL, UBE2S, UBE3C, UBL5, UBR4,
UBR5, UCK2, UFL1, UHRF1, ULK3, UNC80, UPF1, UQCRC1, UQCRC2, USP10, USP15, USP19, USP39, USP7, UTP14A, UTP18, UTP23, UTP3, UTRN, VAMP3, VAMP8, VAPA, VARS1, VARS2, VASP,
VAT1, VBP1, VCAM1, VCL, VCP, VDAC1, VDAC2, VHL, VIM, VPS35, VTA1, WASHC5, WBP2, WDFY3, WDR36, WDR48, WDR6, WDR77, XAB2, XPNPEP3, XPO1, XPO4, XPO5, XPO7, XPOT,
XRCC1, XRCC4, XRCC5, XRCC6, XRN2, YAE1, YARS1, YARS2, YBEY, YBX1, YBX3, YES1, YTHDC2, YTHDF2, YTHDF3, YWHAB, YWHAE, YWHAG, YWHAQ, YWHAZ, ZC3H11A, ZC3H14, ZC3H15, ZC3H4, ZC3HAV1,
ZC3HAV1L, ZCCHC3, ZCCHC8, ZFP91, ZFR, ZMPSTE24, ZNF207, ZNF326, ZNF510, ZNF787, ZNG1F, ZWILCH, ZYX

Link: http://www.ncbi.nlm.nih.gov/gene/3376
